Organism: Caenorhabditis elegans
Source: WormEnrichr library GO Molecular Function AutoRIF Predicted zscore
Set type: genes predicted for the term from their co-expression with genes already linked to it

Genes (200):
abi-1, acs-13, air-1, aka-1, apx-1, atx-3, B0511.12, C01F1.6, C04B4.2, C09D4.4, C16C8.12, C27C12.3, C27D9.1, C32D5.10, C50B6.3, C50E3.5, cbd-1, cdc-25.1, cdc-48.1, cec-10, ced-3, cey-3, cgh-1, clk-2, cpb-3,
cpg-1, cpna-3, crml-1, cyb-2.1, cyb-2.2, cyld-1, D1044.6, daf-18, dagl-2, daz-1, deps-1, dgk-4, dnj-5, dvc-1, egg-3, egg-6, ehbp-1, eif-2A, ent-5, F02E8.4, F19B10.5, F23D12.2, F26G1.1, F31F6.1, F31F6.2,
F33G12.3, F41H10.3, F45F2.10, F55A11.7, F55A12.5, F56C9.3, fbxa-170, gex-5, gla-3, gld-3, glp-1, gls-1, gon-14, gras-1, gyg-2, H04D03.2, hmp-2, hop-1, hpo-40, hrde-1, hxk-1, ikke-1, ima-1, ima-2, inpp-4B,
ints-2, inx-14, K09E3.7, K12D12.5, kin-4, larp-5, lat-1, lin-36, lotr-1, M01B12.4, maco-1, marc-3, mask-1, meg-1, meg-2, memi-1, memi-2, memi-3, mes-1, mex-1, mex-5, mex-6, mina-1, mip-1, mip-2,
mre-11, mrp-4, mrp-7, mut-7, neg-1, nemp-1, nos-1, npp-12, npp-14, npp-7, npp-9, ntl-2.2, num-1, oma-2, ooc-3, oops-1, orc-1, pak-2, par-3, pgap-1, pgm-3, picc-1, pie-1, pos-1, pqn-59,
ptc-1, ptr-2, puf-11, puf-3, puf-5, puf-6, puf-7, puf-8, pup-2, R04D3.3, R05H10.3, R06C7.2, R119.1, rad-54.L, rcor-1, rde-3, rev-3, rict-1, rmh-1, rnp-8, rpt-1, rtel-1, samp-1, sel-5, set-14,
smc-6, snpc-1.2, spn-4, sqv-5, sqv-7, srdf-3, srgp-1, sumv-1, sun-1, sup-17, supr-1, sur-2, szy-4, T05H10.1, T11G6.5, T13F2.6, tbc-2, tbc-20, tbp-1, tbx-36, tcab-1, trcs-1, trcs-2, ttc-17, uba-1,
ubxn-6, ufd-3, unc-71, usip-1, usp28, W06B4.1, wago-1, wdr-20, wdr-4, wdr-5.3, wee-1.3, xnd-1, Y43E12A.3, Y50D4C.6, Y56A3A.16, zif-1, zipt-7.1, ZK616.5, ZK688.5, ztf-1, ztf-20, ztf-8, zwl-1, zyg-11, zyg-9

Gene list: translation factor activity, RNA binding (GO:0008135)
